Organism: Arabidopsis thaliana
Source: Gene Ontology annotations
Aspect: biological process
Evidence codes: IDA direct assay

Genes annotated directly (1):
- AT4G17720 (RNA-binding (RRM/RBD/RNP motifs) family protein): acts upstream of or within, IDA PMID:30703564

GO term: cellular response to molecule of fungal origin
Any process that results in a change in state or activity of a cell (in terms of movement, secretion, enzyme production, gene expression, etc.) as a result of a stimulus by molecules of fungal origin such as chito-octamer oligosaccharide.
Identifier: GO:0071226
Synonyms: cellular response to fungus associated molecule
Parent terms: is a response to molecule of fungal origin; is a cellular response to biotic stimulus
